Organism: Mus musculus (genes given as human orthologs)
Source: Harmonizome dataset MPO Gene-Phenotype Associations
Set type: phenotype
Association: gene-phenotype associations from phenotyping studies of knockout mice
Measurement: association by various assays depending on phenotype

Genes (11):
NTRK3, KCNJ10, PAX2, ATP2B2, ADGRG6, HOXA1, IGF1, GABRB3, SOD1, CACNA1D, LAMA2

Gene list: abnormal cochlear nerve morphology
any structural anomaly in the part of the vestibulocochlear nerve [CN VIII] peripheral to the cochlear root; composed of the central nerve processes of the bipolar neurons of the spiral ganglion, which have their peripheral processes on the four rows of neuroepithelial cells (hair cells) of the spiral organ (Mammalian Phenotype Ontology, MP_0004716)
Link: http://www.informatics.jax.org/searches/Phat.cgi?id=MP:0004716
